Diiodohydroxyquinoline
Homo sapiens, Enrichr library IDG Drug Targets 2022

Set type: protein targets of a drug or compound
Resource: https://drugcentral.org/

Genes (10):
ACE, ADORA3, COMT, EGFR, ERBB2, FYN, LCK, MAPK1, MAPK14, MAPK3
